# macular retinal edema

Organism: Homo sapiens
Source: Rat Genome Database disease ontology annotations
Evidence codes: EXP inferred from experiment; IAGP association of genotype and phenotype; IDA direct assay; IEP expression pattern

Fluid accumulation in the outer layer of the MACULA LUTEA that results from intraocular or systemic insults. It may develop in a diffuse pattern where the macula appears thickened or it may acquire the characteristic petaloid appearance referred to as cystoid macular edema. Although macular edema may be associated with various underlying conditions, it is most commonly seen following intraocular surgery, venous occlusive disease, DIABETIC RETINOPATHY, and posterior segment inflammatory disease. (From Survey of Ophthalmology 2004; 49(5) 470-90)

Genes annotated directly (16):
- CCL2 (C-C motif chemokine ligand 2): IEP PMID:22066978; IEP PMID:35799735 | severity, IEP PMID:19118698
- FGF2 (fibroblast growth factor 2): IEP PMID:17505145
- SERPINF1 (serpin family F member 1): IEP PMID:20714746 | treatment, IDA PMID:21139695
- NDP (norrin cystine knot growth factor NDP): EXP from CTD PMID:29654250
- NOS3 (nitric oxide synthase 3): susceptibility, IAGP PMID:15333482
- APOH (apolipoprotein H): IEP PMID:16080911
- KDR (kinase insert domain receptor): IEP PMID:23411880
- HGSNAT (heparan-alpha-glucosaminide N-acetyltransferase): IAGP from ClinVar PMID:25741868
- VEGFA (vascular endothelial growth factor A): EXP from CTD PMID:20577866; IEP PMID:17505145; IEP PMID:23411880; 1 more
- IL6 (interleukin 6): IEP PMID:22066978; IEP PMID:35799735
- CLU (clusterin): IEP PMID:23568601
- HIF1A (hypoxia inducible factor 1 subunit alpha): IEP PMID:35799735
- FLT1 (fms related receptor tyrosine kinase 1): IEP PMID:24894397
- EPO (erythropoietin): severity, IEP PMID:20664492
- MIR210 (microRNA 210): IEP PMID:35799735
- VPS13B (vacuolar protein sorting 13 homolog B): IAGP from ClinVar PMID:15141358

Identifier: DOID:4449
Synonyms: Central Retinal Edema, Cystoid; Irvine Gass Syndrome; macular edema; macular oedema; macular retinal oedema
Parent terms: is a macular degeneration; is a retinal edema
